Organism: Homo sapiens
Source: Orphanet rare diseases and associated genes

Associated genes (2):
- KRT5 (keratin 5): disease-causing germline mutation(s), PMID:20301543
- KRT14 (keratin 14): disease-causing germline mutation(s), PMID:20301543

Disease: Localized epidermolysis bullosa simplex
Localized epidermolysis bullosa simplex, formerly known as EBS, Weber-Cockayne, is a basal subtype of epidermolysis bullosa simplex (EBS). The disease is characterized by blisters occurring mainly on the palms and soles, exacerbated by warm weather.
Identifier: ORPHA:79400
Parent terms: is a Epidermolysis bullosa simplex without extracutaneous involvement
